intermediate reticular formation
Danio rerio, Alliance of Genome Resources curated wild-type expression

Identifier: ZFA:0000219
Synonyms: intermediate reticular formations
Parent terms: is a hindbrain nucleus; part of medial column
Aspect: zebrafish anatomy

Genes expressed here (20):
- b3gat1a (beta-1,3-glucuronyltransferase 1 (glucuronosyltransferase P) a): (Adult, RNA in situ) PMID:27086029
- chst10 (carbohydrate sulfotransferase 10): (Adult, RNA in situ) PMID:27086029
- cnga2a (cyclic nucleotide gated channel subunit alpha 2a): (Larval:Days 7-13, immunohistochemistry) PMID:19778592
- cntn1a (contactin 1a): (Adult, RNA in situ) PMID:17425960
- csrp1a (cysteine and glycine rich protein 1a): (Adult, RNA in situ) PMID:22288476
- gdnfa (glial cell derived neurotrophic factor a): (Adult, immunohistochemistry) PMID:18072082
- hcrt (hypocretin neuropeptide precursor): (Adult, RNA in situ) PMID:19966231
- htr1aa (5-hydroxytryptamine receptor 1A a): (Larval:Protruding-mouth, RNA in situ) PMID:18839395
- htr1ab (5-hydroxytryptamine receptor 1A b): (Pharyngula:Prim-25, RNA in situ) PMID:27703173; (Hatching:Long-pec, RNA in situ) PMID:27703173
- htr1b (5-hydroxytryptamine receptor 1B): (Pharyngula:Prim-25, RNA in situ) PMID:27703173; (Hatching:Long-pec, RNA in situ) PMID:27703173
- kiss1ra (KISS1 receptor a): (Adult, immunohistochemistry) PMID:31471710
- mir133b (microRNA 133b): (Adult, RNA in situ) PMID:21447094
- mir219.1: (Larval:Day 5, RNA in situ) PMID:17711588; (Adult, RNA in situ) PMID:17711588
- mir34a (microRNA 34a): (Larval:Day 5, RNA in situ) PMID:17711588; (Larval:Protruding-mouth, RNA in situ) PMID:17711588; 1 more
- septin3 (septin 3): (Adult, RNA in situ) PMID:28261064
- septin5a (septin 5a): (Adult, RNA in situ) PMID:28261064
- septin5b (septin 5b): (Adult, RNA in situ) PMID:28261064
- urp1 (urotensin-related peptide 1): (Adult, RNA in situ) PMID:25781313
- uts2d (urotensin 2 domain containing): (Adult, RNA in situ) PMID:34655691
- valopb (vertebrate ancient long opsin b): (Adult, RNA in situ) PMID:25043553
